Compound: INTERLEUKIN-11
Species: Homo sapiens
Database: DGIdb

Targets (10):
- BIRC5 (baculoviral IAP repeat containing 5): NCI
- CSF2 (colony stimulating factor 2): NCI
- GFAP (glial fibrillary acidic protein): NCI
- IL11RA (interleukin 11 receptor subunit alpha): agonist; ChEMBL, TEND, TTD, TdgClinicalTrial
- MPO (myeloperoxidase): NCI
- MYOD1 (myogenic differentiation 1): NCI
- NOS2 (nitric oxide synthase 2): NCI
- PIK3CA (phosphatidylinositol-4,5-bisphosphate 3-kinase catalytic subunit alpha): NCI
- PIK3CG (phosphatidylinositol-4,5-bisphosphate 3-kinase catalytic subunit gamma): NCI
- SRC (SRC proto-oncogene, non-receptor tyrosine kinase): NCI
